Structure: diencephalic efferent neurons to the lateral line
Species: Danio rerio
Database: Alliance of Genome Resources curated wild-type expression
Description: Efferent neurons located ventrally in the diencephalon.  The dendrites extend into a large area of the diencephalic neuropil rostral, caudal, lateral and ventral to the cell body.  The axon courses dorsally and then caudally through the midbrain.   As the axon descends through the brain it gives off branches at several levels.   One branch usually exits the brain with the posterior lateral line nerve.  The axon can be traced into the cervical spinal cord.
Identifier: ZFA:0005806
Synonyms: DELL neuron
Parent terms: is a efferent neuron; part of lateral line system; part of diencephalon
Aspect: zebrafish anatomy

Genes expressed here (1):
- nefma (neurofilament medium chain a): (Larval:Protruding-mouth, RNA in situ) PMID:24089481
